# chitin synthase activity

Organism: Candida parapsilosis CDC317
Source: Gene Ontology annotations
Aspect: molecular function
Evidence codes: IEA electronic annotation

Catalysis of the reaction: UDP-N-acetyl-D-glucosamine + [->4)-N-acetyl-beta-D-glucosaminyl-(1-](n) = UDP + [->4)-N-acetyl-beta-D-glucosaminyl-(1-](n+1).

Genes annotated directly (1):
- CHS8 (Chs8p): enables, IEA

Identifier: GO:0004100
Parent terms: is a acetylglucosaminyltransferase activity
